HCK (HCK proto-oncogene, Src family tyrosine kinase)
Homo sapiens, KEA3, GTEx.coexp library

Content: genes co-expressed with the kinase across GTEx samples

Co-expressed genes (300):
ABTB1, ACAP1, ADAM8, ADGRE1, ADGRE2, ADGRE3, ADGRG3, AGTRAP, AIF1, ALOX5, ALOX5AP, ALPL, AOAH, AOAH-IT1, AP5B1, APBB1IP, APOBEC3A, APOBR, AQP10, AQP9, ARHGAP15, ARHGAP25, ARHGAP30, ARHGAP9, ARHGDIB,
ARL11, ARRB2, B9D2, BASP1-AS1, BIN2, BST1, C16orf54, C19orf38, C1orf162, C3AR1, C3orf62, C3orf86P, C5AR2, CARD8-AS1, CARD9, CASP5, CCNJL, CCR1, CCR2, CD300C, CD300LF, CD33, CD53, CDA, CEACAM21,
CEACAM3, CEACAM4, CFP, CIDEB, CKLF, CLEC12A, CLEC4A, CLEC4D, CLEC4E, CORO1A, COTL1, CPPED1, CR1, CSF2RA, CSF2RB, CSF3R, CST7, CXCR1, CXCR2, CYB5R4, CYBA, CYBC1, CYRIB, CYTH4, DHRS13,
DOK1, DOK3, DPEP2, DYSF, EFHD2, EVI2B, FAM157A, FCER1G, FCGR1A, FCGR1BP, FCGR2A, FERMT3, FFAR2, FGD3, FGR, FLOT2, FMNL1, FPR1, FPR2, FRAT1, FRAT2, FUT7, FYB1, GAPT, GCA,
GIMAP2, GLIPR2, GLT1D1, GMFG, GMIP, GP9, GPR132, GPR141, GPR65, GPR84, GPSM3, GRAP2, GRK6, H3-3A, HBA2, HBB, HCG27, HCLS1, HK3, HLA-C, HPSE, HRH2, ICAM3, IFITM2, IGFLR1,
IGSF6, IL10RB, IL17RA, IL18RAP, IMPDH1, ITGAM, ITGAX, ITGB2, ITGB2-AS1, JAK3, JAML, KCNE1, KCNE3, KCNH7, LAPTM5, LAT2, LCP1, LILRA1, LILRA2, LILRA5, LILRA6, LILRB2, LILRB3, LIMD2, LINC00243,
LINC00528, LINC00937, LINC01270, LINC01271, LINC01410, LINC01506, LINC02285, LINC02649, LINC02908, LITAF, LPAR2, LRRC25, LST1, LY6G6F, LYN, MAPK14, MCEMP1, MCTP2, MEFV, MILR1, MNDA, MSL3, MSRB1, MXD3, MYD88,
MYO1F, NAIP, NCF1, NCF1B, NCF1C, NCF2, NCF4, NCF4-AS1, NCR1, NFAM1, NFE2, NFE4, NHSL2, NLRC4, NLRP12, NME8, NMI, NPL, OSCAR, OSTF1, P2RY13, PADI4, PEAK3, PELATON, PGS1,
PIK3CD, PIK3CD-AS1, PIK3CG, PIK3R5, PILRA, PIRAT1, PLBD1, PLXNC1, PPM1M, PPP1R3D, PRAM1, PROK2, PSMB8-AS1, PSTPIP1, PTAFR, PTCRA, PYCARD, PYGL, QTGAL, RAB43, RAC2, RARA-AS1, RASGRP4, REM2, RGL4,
RGS18, RGS19, RHOG, RIN3, RIPOR2, RNF149, RNF24, RPS6KA1, S100Z, S1PR4, SECTM1, SELL, SELPLG, SEMA4A, SENCR, SHKBP1, SIGLEC10, SIGLEC14, SIGLEC5, SIGLEC7, SIGLEC9, SIRPB1, SIRPB2, SLA, SLC12A9,
SLC22A4, SLC9A8, SMAP2, SNX20, SOWAHD, SP110, SPI1, ST20, ST8SIA4, STX11, STXBP2, SUPT4H1, TASL, TBXAS1, THEMIS2, TIPE2, TLR1, TLR2, TLR5, TLR6, TLR8, TLR9, TMEM71, TNFRSF10C, TNFSF13B,
TNFSF8, TPK1, TREM1, TREML2, TREML3P, TRIM21, TSEN34, TUBB1, TYROBP, UBXN2B, UNC13D, USB1, VASP, VAV1, VIM-AS1, VSIR, VSTM1, WAS, XKR8, XPO6, ZDHHC18, ZNF230, ZNF319, ZNF467, ZNF746
